Set: endopeptidase inhibitor activity
Species: Homo sapiens
Database: Harmonizome dataset GO Molecular Function Annotations 2023
Description: Stops, prevents or reduces the activity of an endopeptidase, any enzyme that hydrolyzes nonterminal peptide bonds in polypeptides. (Gene Ontology, GO_0004866)
Link: http://amigo.geneontology.org/amigo/term/GO:0004866
Set type: molecular function
Association: gene-molecular function associations from curated gene annotations
Measurement: association by literature curation

Genes (113):
A2M, AHSG, AMBP, ANXA2, APLP2, APP, BIN1, BIRC6, BIRC7, BST2, CARD16, CAST, COL4A3, CRB2, CSN2, CST1, CST2, CST3, CST4, CST5, CST7, CSTA, CSTB, FETUB, FURIN,
GAPDH, ITIH2, ITIH3, ITIH4, KNG1, LCN1, LPA, LTF, LXN, MANSC4, NGF, NLRP7, NRG1, OPRPN, PCSK1N, PI3, PRKAA2, PRNP, PROS1, PSMF1, PTTG1, PZP, RARRES1, RECK, RENBP,
ROCK1, SERPINA1, SERPINA10, SERPINA11, SERPINA12, SERPINA13P, SERPINA2, SERPINA3, SERPINA4, SERPINA5, SERPINA6, SERPINA7, SERPINA9, SERPINB1, SERPINB10, SERPINB12, SERPINB13, SERPINB2, SERPINB3, SERPINB4, SERPINB5, SERPINB6, SERPINB7, SERPINB8, SERPINB8P1,
SERPINB9, SERPINC1, SERPIND1, SERPINE1, SERPINE2, SERPINE3, SERPINF1, SERPINF2, SERPING1, SERPINH1, SERPINI1, SERPINI2, SLPI, SMR3A, SMR3B, SPINK1, SPINK2, SPINK5, SPINK9, SPINT1, SPINT2, SPOCK1, SPOCK2, SPOCK3, SPP2,
TFPI, TFPI2, THBS1, TIMP1, TIMP2, TIMP3, TIMP4, UBE2Z, UCHL5, USP14, WFDC12, WFDC2, ZDHHC17
